Organism: Homo sapiens
Source: Harmonizome dataset TargetScan Predicted Nonconserved microRNA Targets
Set type: microRNA
Association: target gene-microRNA associations predicted using nonconserved miRNA seed sequences
Measurement: association by computational motif search

Genes (558):
TNFRSF19, PRMT2, CFAP43, ATAD1, XRN1, NAA16, CYB5A, UBE3A, CXCL2, SLC35G1, MPHOSPH10, PPAT, PCDHB13, IL36G, POLR2F, CRYZ, RTKN2, GJA5, NECAB1, DYRK1A, TRA2B, STK3, DMC1, ITPRID2, MELK,
VAX1, INTS2, EIF1, LYAR, LRRC34, DPH6, MBIP, SLC51A, TBK1, LRRIQ4, RPN2, CXorf58, PDGFRL, CBR4, ABCB1, ARAP2, ARL13B, ZNF200, WDR26, DCP1B, SNTB2, PIBF1, PAXBP1, CLEC4C, RNF34,
ELMOD2, PATJ, MRI1, ABCG4, BBS9, PLCB4, USP33, INTS14, FRY, PPIL6, STXBP3, C7orf57, PABPC5, C8orf34, PRKAR2B, PLAC1, C1QL3, GBP5, PCDHB7, DIAPH2, FGFR2, ARHGEF38, PXMP4, SOCS6, CYP1A1,
PGS1, RLN2, ATP8B4, LPCAT2, ZNF674, GOLGA8B, DYNC2H1, DYNC1LI1, SSPN, ZNF225, SLC25A53, ANO6, ACTR3, KRTAP24-1, ACSL5, RFX3, SMAD9, SEC24A, IDO1, KBTBD2, CALCA, ARFGEF2, CRADD, EIF5AL1, SCG2,
EPCAM, NR1H4, ZNF493, SGTB, GAD2, COX7A2L, ZNF300, ANO5, EVI5, VSNL1, EIF2B1, MAX, ZNF326, NIPSNAP2, NHS, PIK3C2G, ZNF519, DSEL, SYTL2, DNAJB4, AGBL2, NIN, GOLGA8A, OPA3, KCTD7,
UPF3A, AFG2A, LGI2, CACNA2D1, AUH, GUF1, HOMER2, JAK1, VEPH1, TOX3, MAGEB16, ADGRL4, FAM3A, FAM3C, NRBF2, MAP3K15, WRNIP1, KLHL9, PFAS, ARHGEF10L, GPR137C, NAIP, ZNF230, TIMM10, CCDC102B,
LAMP2, THUMPD2, LEPR, DLD, RUNDC3B, ANGPTL3, SLC9A6, NETO1, SHPRH, H2BC21, TTC8, TASOR, C6orf120, PLXNA4, PLEKHA1, DMXL1, TMEM236, CXCL10, SESN3, ANOS1, C9orf78, HHEX, CPNE3, TXK, LRP2,
KIF3A, BCL6, SNRPD1, AIRIM, RGS4, TIGAR, CPM, NUCKS1, ZFP30, PPM1A, FGF4, TMEM167B, PLCL1, HAUS2, PNPLA1, TLR6, ZNF181, FLI1, KLF11, TMEM18, ZNF7, MYO3B, CTSS, ACAT1, SMCHD1,
SLC25A17, CCDC144NL, STK35, ARL5A, CCR9, TACSTD2, GATM, SLC26A7, DARS2, GPN3, ZFY, PAFAH1B2, CLEC4E, SLC5A9, EYS, CAPN9, ZC2HC1A, KIFAP3, SNAP91, SEPTIN8, CASP7, TDRD5, DPY19L4, CMPK2, SNX4,
LOC100506422, PTPRM, RASSF3, LRRIQ1, NAPB, DEPDC1, TMOD1, TXNDC5, UTP3, GPRIN3, PRKCQ, TLR5, ARMCX5, ZNF415, NF1, NUP62CL, CKS2, PCNX4, TMPRSS12, SLC2A2, ATP13A3, COLEC12, CAMSAP1, SLC30A5, STEAP4,
RMC1, PMAIP1, POU2F3, EIF2A, RPGR, PLPP5, TFB1M, NRDE2, MEGF11, CD55, TMCO1, MAGEA2, MTUS2, LRRK2, EHHADH, DMRT3, INIP, CR2, ZNRF1, PCDHB16, CRNKL1, CLIP4, ZNF781, UNK, ANGPT1,
SVEP1, KLHL23, BMP10, DYRK3, SUOX, AP1AR, MAGEA2B, NMUR1, SLC19A3, EXOC8, METTL4, TNPO3, PHOSPHO2-KLHL23, PPIL4, PIK3R1, ACTR6, RAD1, TSPAN8, PALMD, ACE, TRMT1L, C18ORF21, PCDH11Y, DCAF12L2, PM20D2,
AQR, YEATS4, RNF10, MCM6, PCDH10, CRIPTO, ZNF197, TRIQK, NR1D2, LIX1L, CCDC62, IGSF11, SLC25A3, MIPOL1, NEDD9, ARL16, JAG2, CYCS, DST, NUDT19, ZSCAN4, MAP1LC3B, GNPDA2, IFNA21, GORASP1,
HEMK2, CCDC14, RPEL1, FBXL17, FKRP, NHLRC2, PLK4, POLR2M, ZNF254, PPP2CA, SAMD12, LAGE3, EFR3B, PCDH11X, GCOM1, VKORC1L1, GUCA1B, TPRX1, EFR3A, RBM25, THSD7A, ZFYVE1, CLEC4A, IL7, EPS8L2,
DNAJC13, RNASE4, KIF13A, CDV3, AADAT, LIPA, PCDHAC1, MCUR1, CLMN, CLVS1, DTL, OOSP2, RASA1, USP28, TMEM26, RAB9A, GLUD1, CDH11, CDH19, TAF1, SIRT1, SLFNL1, ACTR8, ZNF184, DHX36,
VAMP4, PCDHB4, CACNB4, ECM2, DNAJC24, TMEM131, NCKAP5, HSP90B1, TM2D3, PLB1, CCDC32, MSI2, MTHFS, IDI1, TVP23C, OSTM1, USP53, PDE4DIP, TP63, TAF4B, RIMKLB, PDK3, SYTL4, RIC1, AHSA1,
DSTN, LARP1B, TAMM41, PCSK2, PCDH20, WASHC4, ST20-MTHFS, STRBP, MRPL42, TATDN3, GOPC, UBE2Q1, PKD1, FSTL5, DUSP19, PPP4R3A, ENPP4, RYR3, ANKRD20A3P, SYT4, NEDD1, MERTK, HS3ST1, ASTN2, TRMT10A,
CACNA1I, ZNF22-AS1, IGSF5, SFRP1, RBP3, CCDC127, STEAP3, DLC1, PCK1, SOS1, RNF103, ANKRD42, FGF2, ZNF274, MPP4, AFF2, TMEM196, PCDHB12, STK16, ATP23, SCAND3, EPHA6, IRAK2, FOXN2, VPS13D,
SEC62, PLEKHH1, RAD51C, ZNF527, FAM114A1, CHCHD7, TPP2, PANX1, PLA2G3, NRK, MACF1, C14orf119, CAPN7, USO1, TMEM45B, TRIM64B, ZNF107, DSTYK, LPL, KCNA2, SLC22A2, YTHDC2, ZNF680, TM9SF3, SETD4,
ARFGAP3, HOOK1, INSIG2, SCIN, DPPA4, RAB3IP, RNLS, PRKCA, IBSP, CNPY1, LEMD3, ARL4A, BRD1, SPP1, TRAPPC13, GABPA, TAOK1, WLS, TRIM64, EMB, ARHGAP6, TCAIM, CCDC117, GTF2F2, SART3,
CAND1, SEMA3C, CTXN3, ISCA1, CASD1, ZNF28, CNTNAP5, IL11, SRP72, PUS10, NRDC, CAMKMT, WDR44, SYNE3, SDR42E1, PTPRC, PRSS35, ACOT2, SLC39A9, COBL, ASCC3, BMP2K, PKP2, ZNF91, PDGFD,
ANGEL1, DCLK1, STX16, TMEM192, SRSF7, DLAT, SRRM1, KDM3A, ITPR2, FKTN, SBF2, GCFC2, SLC30A8, CCNT2, ST13, GUCY1A1, NANP, RESF1, SLC33A1, PSMC1, INTS6L, CMKLR2, CFAP91, ZBTB5, URB2,
CMTM6, TYRP1, SYT15, GRIA3, DCAF13, EPS15, MMP8, KLHDC1

Gene set: hsa-miR-466
microRNA 466. microRNAs (miRNAs) are short (20-24 nt) non-coding RNAs that are involved in post-transcriptional regulation of gene expression in multicellular organisms by affecting both the stability and translation of mRNAs. miRNAs are transcribed by RNA polymerase II as part of capped and polyadenylated primary transcripts (pri-miRNAs) that can be either protein-coding or non-coding. The primary transcript is cleaved by the Drosha ribonuclease III enzyme to produce an approximately 70-nt stem-loop precursor miRNA (pre-miRNA), which is further cleaved by the cytoplasmic Dicer ribonuclease to generate the mature miRNA and antisense miRNA star (miRNA*) products. The mature miRNA is incorporated into a RNA-induced silencing complex (RISC), which recognizes target mRNAs through imperfect base pairing with the miRNA and most commonly results in translational inhibition or destabilization of the target mRNA. The RefSeq represents the predicted microRNA stem-loop. [provided by RefSeq, Sep 2009] (NCBI Entrez Gene Database, 100423038)
Link: http://www.targetscan.org/cgi-bin/targetscan/vert_70/targetscan.cgi?mirg=hsa-miR-466
